MDM4 (Homo sapiens): relations recorded in curated interaction databases

MDM4 interacts with ABL1 (BioGRID) [PMID 19075013]; AIRIM (IntAct/BioGRID) [PMID 32296183]; AKT1 (HPRD) [PMID 16163388]; ALB (BioGRID) [PMID 24278348]; APEX1 (BioGRID) [PMID 28986522]; APP (BioGRID) [PMID 21832049]; ARF1 (HPRD) [PMID 11297540]; ASRGL1 (IntAct/BioGRID) [PMID 28514442, 33961781]; ATM (HPRD) [PMID 15788536]; BCL2 (IntAct/BioGRID) [PMID 19521340, 24445145]; BECN1 (BioGRID) [PMID 28205554]; CAPN7 (IntAct/BioGRID) [PMID 25416956]; CASP3 (HPRD) [PMID 11840332]; CBLC (BioGRID) [PMID 28205554]; CCNDBP1 (IntAct/BioGRID) [PMID 28514442, 33961781]; CD160 (IntAct/BioGRID) [PMID 25416956, 32296183]; CD44 (BioGRID) [PMID 28205554]; CDK1 (BIND/BioGRID/HPRD) [PMID 15735705, 32511789]; CDK4 (BioGRID) [PMID 28205554]; CDKN1A (BioGRID) [PMID 18086887, 21148311]; CDKN2A (BioGRID) [PMID 11297540, 28205554]; CDKN2B (BioGRID) [PMID 28205554]; CHEK1 (IntAct/BioGRID/HPRD) [PMID 16163388, 16511572]; CHEK2 (BioGRID/HPRD) [PMID 16163388]; COP1 (BioGRID) [PMID 20333547].
MDM4 interacts with CSNK1A1 (IntAct/BioGRID/HPRD) [PMID 16024788, 16511560, 17110929, 21925390, 23028042, 25825738 and 7 more]; CSNK1A1L (BioGRID) [PMID 29523541, 33961781]; DAXX (IntAct) [PMID 18566590]; DHFR (HPRD) [PMID 18451149]; E2F1 (BIND/BioGRID/HPRD) [PMID 12532331]; EIF2AK4 (IntAct/BioGRID) [PMID 28514442, 33961781]; EP300 (BioGRID/HPRD) [PMID 12483531]; EPHA2 (BioGRID) [PMID 28205554]; EZH2 (BioGRID) [PMID 32427989]; FAM193A (IntAct/BioGRID) [PMID 28514442, 33961781]; FGFR4 (BioGRID) [PMID 28205554]; FSBP (BioGRID) [PMID 25384516]; GLIS2 (BioGRID) [PMID 28205554]; HBB (IntAct/BioGRID) [PMID 28514442, 33961781]; HGF (BioGRID) [PMID 28205554]; HIPK2 (BioGRID) [PMID 25961923]; HNRNPL (BioGRID) [PMID 28611215]; HSP90AA1 (BioGRID) [PMID 22939624]; HSP90AB1 (IntAct) [PMID 22939624]; KPNA3 (IntAct) [PMID 16511560]; LATS2 (BioGRID) [PMID 28205554]; LRSAM1 (IntAct/BioGRID) [PMID 22493164]; MAGEA1 (BioGRID) [PMID 25590999]; MAGEB1 (BioGRID) [PMID 25590999]; MAP2K5 (BioGRID) [PMID 28205554].
MDM4 interacts with MDM2 (BIND/IntAct/DIP/BioGRID/HPRD) [PMID 10218570, 10608892, 10629057, 10827196, 11606419, 12370303 and 72 more]; MKRN3 (IntAct/BioGRID) [PMID 22493164, 27107012, 32296183]; MNAT1 (IntAct/BioGRID) [PMID 22493164]; MRE11 (BioGRID) [PMID 24608433]; MTBP (HPRD) [PMID 18451149]; MTOR (BioGRID) [PMID 28270148]; MYC (BIND) [PMID 12808131]; NAA10 (IntAct/BioGRID) [PMID 32296183]; NBN (BioGRID) [PMID 24608433]; NF2 (BioGRID) [PMID 28205554]; PELI1 (IntAct/BioGRID) [PMID 28514442, 29523541, 33961781]; PPARD (IntAct/BioGRID) [PMID 26186194, 28514442, 33961781]; PPP1CA (BioGRID) [PMID 23277204]; PPP1CB (BioGRID) [PMID 23277204]; PPP1CC (BioGRID) [PMID 23277204]; PRKAA1 (BioGRID) [PMID 24190973]; PSMC5 (BioGRID) [PMID 18086887]; PSMD10 (HPRD) [PMID 18451149]; PSMD2 (BioGRID) [PMID 18086887]; RAD50 (BioGRID) [PMID 24608433]; RAD54B (BioGRID) [PMID 25384516]; RB1 (BIND/IntAct/BioGRID/HPRD) [PMID 12532331, 16510145, 18451149, 25703327]; RCHY1 (BioGRID) [PMID 20333547]; RFFL (HPRD) [PMID 18382127]; RNF115 (IntAct/BioGRID) [PMID 25416956].
MDM4 interacts with RNF2 (BioGRID) [PMID 32427989]; RPL11 (BioGRID) [PMID 33961781]; RPL15 (BioGRID) [PMID 33961781]; RPL37 (BioGRID) [PMID 23874713]; RPS15 (BioGRID) [PMID 23874713]; RPS20 (BioGRID) [PMID 23874713]; RPS27A (IntAct) [PMID 20705607]; S100A1 (IntAct) [PMID 31837246]; S100A2 (IntAct) [PMID 31837246]; S100A5 (IntAct) [PMID 31837246]; S100B (IntAct/BioGRID) [PMID 17010455, 31837246]; SFN (IntAct/BioGRID/HPRD) [PMID 16511560, 16511572, 36931259]; SMAD3 (BioGRID/HPRD) [PMID 12483531]; SMAD4 (BioGRID) [PMID 12483531]; SMARCA2 (BioGRID) [PMID 25384516]; SPATA46 (IntAct/BioGRID) [PMID 26186194, 28514442, 33961781]; TAF1 (BIND) [PMID 12808131]; TOP2A (BioGRID) [PMID 30672125]; TP53 (IntAct/DIP/BioGRID/HPRD) [PMID 8895579, 9226370, 10075736, 10608892, 10629057, 10827196 and 64 more]; TP63 (BioGRID) [PMID 21088494]; TP73 (IntAct/DIP/BioGRID/HPRD) [PMID 11223036, 21088494, 28514442, 29523541, 30603043, 33961781]; TRIM46 (IntAct/BioGRID) [PMID 22493164]; TRIM55 (IntAct/BioGRID) [PMID 22493164]; UBA1 (IntAct) [PMID 20705607]; UBA52 (IntAct) [PMID 20705607].
MDM4 interacts with UBB (IntAct) [PMID 20705607]; UBC (IntAct/BioGRID) [PMID 17110929, 20705607, 24755078]; UBE2D1 (BioGRID/HPRD) [PMID 12393902, 17301054]; UBE2D2 (IntAct/BioGRID) [PMID 20705607, 24127580]; UBE2D3 (BioGRID) [PMID 19683495]; UBE3A (BioGRID) [PMID 35150860]; USP2 (BioGRID) [PMID 19838211, 24445145]; USP22 (BioGRID) [PMID 25547493]; USP7 (BIND/IntAct/BioGRID/HPRD) [PMID 15916963, 18566590, 20713061, 31519875]; VPS26C (IntAct/BioGRID) [PMID 32296183]; WDR5 (IntAct/BioGRID) [PMID 32296183]; YWHAB (IntAct/BioGRID/HPRD) [PMID 16227609, 16511560, 18356162, 21925390, 29523541]; YWHAE (IntAct/BioGRID/HPRD) [PMID 16227609, 16511560, 18356162, 29523541, 36931259]; YWHAG (IntAct/BioGRID/HPRD) [PMID 16511560, 16511572, 21148311, 22556425, 24190973, 29523541]; YWHAH (IntAct/BioGRID/HPRD) [PMID 16511560, 29523541]; YWHAQ (IntAct/BioGRID/HPRD) [PMID 16511560, 17110929, 18356162, 29523541]; YWHAZ (IntAct/BioGRID/HPRD) [PMID 16511560, 18356162, 28514442]; ZKSCAN3 (IntAct/BioGRID) [PMID 32296183]; ZKSCAN4 (BioGRID) [PMID 26871637].
MDM4 is in a complex with ESR1 (CORUM) [PMID 26909605]; MDM2 (IntAct) [PMID 14681455, 14707283, 30689920]; TP53 (IntAct) [PMID 14681455, 14707283, 19521340, 23002429, 30689920].